# Seckel syndrome 2

Organism: Danio rerio
Source: Alliance of Genome Resources disease annotations
Evidence codes: IEA electronic annotation

A Seckel syndrome characterized by growth retardation, microcephaly with impaired intellectual development, and a characteristic facial appearance that has material basis in homozygous mutation in the RBBP8 gene on chromosome 18q11.

Associated genes (1):
- rbbp8 (retinoblastoma binding protein 8): implicated via orthology, IEA based on RBBP8 (Hsa)

Identifier: DOID:0070013
Synonyms: bird-headed dwarfism 2; microcephalic primordial dwarfism 2; SCKL2; Seckel-type dwarfism 2
Parent terms: is a Seckel syndrome; is a microcephaly; is a Dwarfism
